GO term: integrin alpha6-beta1 complex
Species: Homo sapiens
Database: Gene Ontology annotations
Description: An integrin complex that comprises one alpha6 subunit and one beta1 subunit.
Identifier: GO:0034675
Synonyms: alpha6-beta1 integrin complex; VLA-6 complex
Parent terms: is a integrin complex
Aspect: cellular component
Evidence codes: IBA biological aspect of ancestor; IPI physical interaction

Genes annotated directly (2):
- ITGA6 (integrin subunit alpha 6): part of, IPI PMID:2649503; IBA
- ITGB1 (integrin subunit beta 1): part of, IPI PMID:2649503
